ZNF554 (zinc finger protein 554)
Homo sapiens, ChEA3 tissue library, retina

Content: genes co-expressed with the factor in samples of this tissue

Co-expressed genes (300):
ZNF396, ZNF630, STRC, ZNF665, CCT6B, TMEM116, RPL23AP82, AL354828.1, TARM1, AGBL1, CYLC2, EYA3, CCL5, ITK, ATP5MGL, IL36B, ANKEF1, CCDC162P, MYCBPAP, PXYLP1, MUCL3, SLC38A6, IQCF1, ANKS4B, FAM124B,
MROH7, AL596220.1, CD226, GPX6, MARK2P4, RPL3L, UGT1A1, FAM120C, IKZF3, MGAT4C, TMPRSS13, C10orf53, RP11-492D6.3, FAM221A, SCML4, PKHD1L1, PLA2G4D, TPTE2, OR1C1, FAM153B, GOLGA6L2, KRT26, RNF125, EFCAB11, MACC1,
MC2R, ITIH6, SLC14A2, CD180, SPATA17, MS4A10, NLRP11, BTNL9, SLC44A3-AS1, PPP5D1P, USP17L11, SLC19A3, RP5-1000K24.2, HERC2P5, DUX4, KLK2, FCN1, COL6A5, POTEI, GDPGP1, RP11-169D4.4, LPO, RP11-104C4.6, COL6A4P1, MTND4P23,
SHISAL2A, FFAR4, MTND2P33, HERC2P8, PLIN5, TMEM78, RP11-368M16.3, FPGT-TNNI3K, ACSM5P1, PLA2G7, ASB4, UGT2B15, MEFV, MTCO2P12, NUDT9, CCNYL2, ADRA1A, AC079753.4, RP3-499B10.3, RP11-466F5.6, ANKLE1, IL12RB1, MTCO3P17, RHOH, ADAM29,
TOGARAM2, FAM169BP, LST1, AC005281.1, ADCY4, LRRC77P, RP11-693N9.2, SCIMP, SLC36A2, TPH2, TDRD12, ANKRD20A3P, ZNF766, OR11A1, PTGR2, IGHVII-30-43, AC092933.4, VWA3B, NHSL2, ZNF383, AC073065.3, CEACAM22P, HLA-F, RPL21P135, CCL22,
RBM22P2, IZUMO2, ZNF675, POU2AF1, OPHN1, TRPV3, CCL16, PPIAL4G, PCDHB1, KRT42P, RP11-98P2.1, CDNF, IQANK1, TMPRSS11BNL, GNRHR2, SYCP1, TPM4P1, RP11-848P1.9, KLRK1, KLHL33, TMEM192, NR1H4, CORIN, ZNF506, RP11-58E21.1,
TMEM105, PIPSL, FFAR2, DNASE1L3, GALR1, KIF6, NECTIN4-AS1, HSP90AB7P, OR10K2, TRAPPC3L, BTBD19, ATP10B, ZNF19, ACKR2, RPL23AP7, HYKK, AC009299.4, SCGB2A2, TAC4, ZC3H12D, MTND5P8, TREML2, LECT2, RP11-421K23.1, GLIPR1L2,
RGSL1, MX2, TMC2, CTB-23I7.1, CCR4, ST13P12, ACSM2B, MTND5P19, TMEM213, RP11-307A17.2, SLC35E3, AL049794.1, C4orf36, B3GALT5, RP11-153M7.3, CHIA, ATAD3C, MTCO1P1, FBXO24, ITGAL, SLC9A4, MRPS17P1, MCPH1, NKAP, KIR3DX1,
DENND2C, CTD-3088G3.8, AC073072.6, RP11-159F24.2, HNRNPA1P23, PRND, FAM180B, AC016712.1, HSH2D, ELAPOR1, POTEC, OR7A5, GOLGA6L7, APOB, PRRG3, MTND5P11, BPIFA4P, LINC02898, CYP4F3, HAMP, LHFPL5, NLRP8, REXO1L1P, RP11-74M13.4, SLC28A2,
ZNF571, NOS1, DNAH12, FAR2P1, IGSF22, KLHL6, SCRG1, CD1A, RGS13, ZNF527, LL22NC03-80A10.11, AC005086.2, CTC-281F24.3, ADH4, KCNJ6, S100A7A, BAGE2, AC156455.2, CHMP1B2P, UGT2A1, GOLGA2P11, RP11-12A20.7, KCNJ15, TSLIG3C, MTND5P14,
FBXO40, DAPK2, NFX1, ALPK1, LINC03042, XKR9, MTND1P22, AL356289.1, C5AR2, CHST12, RP11-797H7.1, NAALADL2, OR7E94P, LOXHD1, CDH26, LAIR1, CD300LD, GSTO2, PCDHA4, CCDC144NL, RAG1, KCTD19, MORN3, KATNAL2, ZNF347,
RP11-286N22.8, NCKAP1L, DNAH3, BX004987.1, HMGB1P8, GGT5, IFIT2, RP11-2I17.1, WFDC11, FAM153CP, SPINK1, SKINT1L, TRIM72, MTND6P3, HMGB1P17, BCL2L15, LRRC74B, MTND4P2, RP11-402K9.1, MTND6P14, RP11-157L3.11, ZNF667, ALG11, IDO2, CFAP54
